# stress-activated MAPK cascade

Organism: Nakaseomyces glabratus CBS 138
Source: Gene Ontology annotations
Aspect: biological process
Evidence codes: IEA electronic annotation

A MAPK cascade that starts with the activation of a stress-activated MAP kinase cascade.

Genes annotated directly (1):
- HOG1 (mitogen-activated protein kinase HOG1): acts upstream of or within, IEA

Identifier: GO:0051403
Synonyms: stress-activated MAPK signaling pathway; stress-activated MAPK signalling pathway; stress-activated MAPKKK cascade; stress-activated MAPKKK signaling pathway; stress-activated MAPKKK signalling pathway
Parent terms: is a MAPK cascade; is a stress-activated protein kinase signaling cascade
